# Phelan-McDermid syndrome

Organism: Mus musculus
Source: Alliance of Genome Resources disease annotations
Evidence codes: IEA electronic annotation; TAS traceable author statement

A chromosomal deletion syndrome that has material basis in a deletion, translocation, ring chromosome formation or other structural change of the terminal end of chromosome 22 in the 22q13 region or a disease-causing mutation of the SHANK3 gene and that is characterized by neonatal hypotonia, absent to severely delayed speech, global developmental delay, and minor dysmorphic facial features. Most cases of 22q13.3 deletion syndrome are not inherited with 20% of cases (autosomal dominant) inherited from a parent. The deletion occurs most often as a random event during the formation of reproductive cells (eggs or sperm) or in early fetal development.

Associated genes (2):
- Shank3 (SH3 and multiple ankyrin repeat domains 3): implicated, TAS (Shank3<tm2Gfng>) PMID:27189882; TAS (Shank3<tm2.1Bux>) PMID:30302388; TAS (Shank3<tm3.2Cmpl>) PMID:26559786 | implicated via orthology, IEA based on SHANK3 (Hsa), Shank3 (Rno)
- Tcf20 (transcription factor 20): implicated, TAS (Tcf20<em1Jwji>) PMID:32510763

Identifier: DOID:0080354
Synonyms: 22q13.3 deletion syndrome; 22q13 deletion syndrome; chromosome 22q13.3 deletion syndrome; monosomy 22q13; monosomy 22q13 syndrome; PHMDS
Parent terms: is a chromosomal deletion syndrome
